microRNA set: NONHSAG025047
Species: Homo sapiens
Database: miEAA, NPInter mature

microRNAs (5):
- hsa-miR-219a-5p
- hsa-miR-4782-5p
- hsa-miR-670-5p
- hsa-miR-129-5p
- hsa-miR-129-2-3p
